Lepidic Predominant Adenocarcinoma
Homo sapiens, Harmonizome dataset DisGeNET Gene-Disease Associations

Link: https://www.disgenet.org/browser/0/1/0/C4049711
Set type: disease
Association: gene-disease associations curated from genetic association studies
Measurement: genetic association by data aggregation from genome-wide association and other genetic association studies

Genes (45):
MUC1 LPAR2 CXCL8 LPAR1 PLA2G1B LPAR6 PITX2 EZR GJA1 RGS19 ICAM1 ENPP2 CD34 PROM1 MIA TTF1 LPA IL11 EGFR P2RX7 BECN1 COL4A5 CDH1 PDPN BCL2L1
LPAR4 AR LPAR5 CLDN1 RET VEGFA CLDN10 MUC6 LPAR3 KLF9 PLA2G2A SMG1 PLA2G6 SLC2A10 ARHGEF12 TP63 FMNL2 BAK1 CCL2 VEGFC
